Organism: Homo sapiens
Source: Harmonizome dataset DisGeNET Gene-Disease Associations
Set type: disease
Association: gene-disease associations curated from genetic association studies
Measurement: genetic association by data aggregation from genome-wide association and other genetic association studies

Genes (22):
LMBR1, FLNB, NALCN, MKKS, GDF5, FBLN1, NOG, FLNA, TNNI2, TPM2, FGFR3, MAP3K7, TNNT3, GDF6, OFD1, ATP7A, GLI3, CHSY1, MYH3, SMOC1, BMPR1B, POR

Gene list: Tarsal Coalition
Link: https://www.disgenet.org/browser/0/1/0/C0265654
